Organism: Caenorhabditis elegans
Source: Gene Ontology annotations
Aspect: molecular function
Evidence codes: IBA biological aspect of ancestor; IEA electronic annotation

Genes annotated directly (1):
- Y48G10A.1: enables, IEA; IBA

GO term: S-formylglutathione hydrolase activity
Catalysis of the reaction: S-formylglutathione + H2O = formate + glutathione + H+.
Identifier: GO:0018738
Parent terms: is a thiolester hydrolase activity
